Gene set: trehalose metabolic process (GO:0005991)
Species: Drosophila melanogaster
Database: FlyEnrichr library GO Biological Process GeneRIF Predicted zscore
Set type: genes predicted for the term from their co-expression with genes already linked to it

Genes (102):
Ggamma1, List, Csas, Ace, Schip1, unc-104, Nrx-1, Lgr1, Alk, Nep3, Atpalpha, LpR1, Nep1, Rh7, nSyb, Dap160, Lrp4, ninaB, Syn, Amph, Hs3st-A, Nlg2, Pka-C1, Syt4, mGluR,
dnc, cry, stmA, Lar, eIF4EHP, fwe, comt, rg, anchor, Tusp, Sik2, ps, Cow, mei-P26, Eip93F, 2mit, Cds, bdl, Rbfox1, TkR99D, Syt1, rut, eas, norpA, CASK,
gzl, Pur-alpha, cmpy, Cadps, Drep3, miple1, Snap25, wit, tow, alphaSnap, cpx, dlg1, fred, Rbp, slgA, CaMKII, nwk, sNPF, Dscam2, shi, tau, Pdp1, Gfrl, Irk2, Pde6,
Tob, Galphao, Appl, brp, Actbeta, Octalpha2R, pHCl-1, Nep4, Nlg3, futsch, Dop1R2, sgg, jeb, Rab3, 5-HT2B, Aplip1, cpo, bchs, wkd, Pdfr, Plc21C, rdgB, csw, side, Shal,
SPR, lap
